Alstrom syndrome
Rattus norvegicus, Alliance of Genome Resources disease annotations

A syndrome that is characterized by multiorgan dysfunction. The key features are childhood obesity, blindness due to congenital retinal dystrophy, and sensorineural hearing loss with autosomal recessive inheritance and has material basis in mutations in the ALMS1 gene.

Identifier: DOID:0050473
Synonyms: ALMS; ALSS; Alstrom's syndrome; Alstrom Hallgren syndrome; Alstroms syndrome
Parent terms: is a autosomal recessive disease; is a ciliopathy; is a retinitis pigmentosa; is a syndrome; is a motor peripheral neuropathy
Evidence codes: IEA electronic annotation

Associated genes (1):
- Alms1 (ALMS1, centrosome and basal body associated protein): implicated via orthology, IEA based on ALMS1 (Hsa); IEA based on ALMS1 (Hsa), Alms1 (Mmu)
